Gene set: LINC02526
Species: Homo sapiens
Database: Enrichr library lncHUB lncRNA Co-Expression
Set type: genes whose expression correlates most with the named gene across public RNA-seq samples
Resource: https://amp.pharm.mssm.edu/lnchub/

Genes (100):
CD24 SAMSN1 TNFRSF17 SHLD1 TRIM42 CCNI2 ZNF224 ZNF226 CORO1B BORCS8-MEF2B DNAJC5B MEF2B VPREB3 PBX4 NLRP11 COMMD1 FCRL2 SPATC1 ESPNL ZNF235 QRSL1 DEMA1 ZNF558 PPM1N GIMD1
SSX4 GRAPL BLK ZNF112 SHISAL2A HAUS7 CRYBG1 SMIM18 SPMIP7 CAMP MPP1 PAK4 IL23R PCED1B ZNF283 GRAP ZNF317 ZNF284 SLC5A10 POLD4 LPXN ZNF180 CCDC195 CD79B ZNF227
CORO1A ZNF155 IL4 KCNG2 HMHB1 FCER2 DTX1 RTN4IP1 MMP20 ZC2HC1B CCDC54 SASH3 CBLC CD27 CXCR5 NCF1 RGS19 STAG3 GCSAM ATG5 FCRL3 IGF1R SMIM9 ARIH1 PTPRCAP
CCL17 CPA5 SAMD4B HCST CD40 PRPSAP2 TREX2 MAP4K1 ZNF230 PVR B3GNT2 ZNF234 ZNF45 ZNF699 CD83 CD72 EFCAB9 MS4A1 SMIM35 EFL1 SSX4B DLL1 SERPINA9 MOB3C ZNF223
